GO term: electron transfer activity
Species: Canis lupus familiaris
Database: Gene Ontology annotations
Description: A molecular function representing the directed movement of electrons from one molecular entity to another, typically mediated by electron carriers or acceptors, resulting in the transfer of energy and/or the reduction-oxidation (redox) transformation of chemical species. This activity is fundamental to various biological processes, including cellular respiration and photosynthesis, as well as numerous enzymatic reactions involved in metabolic pathways.
Identifier: GO:0009055
Parent terms: is a molecular_function
Child terms with annotated genes: cytochrome-c oxidase activity (4); electron-transferring-flavoprotein dehydrogenase activity (2); quinol-cytochrome-c reductase activity (2); NADH dehydrogenase (ubiquinone) activity (17)
Aspect: molecular function
Evidence codes: IBA biological aspect of ancestor; IEA electronic annotation

Genes annotated directly: enables, IEA (15):
- A0A8I3S1H7
- CHST4 (carbohydrate sulfotransferase 4)
- CIAPIN1 (cytokine induced apoptosis inhibitor 1)
- CYTB (cytochrome b)
- ETFDH (electron transfer flavoprotein dehydrogenase)
- FDX1 (ferredoxin 1)
- FDX2 (ferredoxin 2)
- GPAA1 (glycosylphosphatidylinositol anchor attachment 1)
- MT-CO3
- NDOR1 (NADPH dependent diflavin oxidoreductase 1)
- NDUFS1 (NADH:ubiquinone oxidoreductase core subunit S1)
- NQO2 (N-ribosyldihydronicotinamide:quinone dehydrogenase 2)
- SDHA (succinate dehydrogenase complex flavoprotein subunit A)
- SDHB (succinate dehydrogenase complex iron sulfur subunit B)
- SDHC (succinate dehydrogenase complex subunit C)

Genes annotated directly: enables, IEA; IBA (4):
ETFA ETFB A0A8I3PEL8 CYCS

Further genes annotated to more specific terms (21):
A0A8I3NVJ4, AIFM2, COX2, COX7A1, MT-CO1, ND1, ND2, ND3, ND4, ND4L, ND5, ND6, NDUFA10, NDUFB7, NDUFS2, NDUFS3, NDUFS7, NDUFS8, NDUFV1, NDUFV2, UQCRFS1
